PI3K class IB pathway in neutrophils
Homo sapiens, Enrichr library BioPlanet 2019

Set type: genes taking part in a curated pathway
Resource: https://tripod.nih.gov/bioplanet/

Genes (43):
- PRKCQ (protein kinase C theta)
- PRKCI (protein kinase C iota)
- PIK3R5 (phosphoinositide-3-kinase regulatory subunit 5)
- VAV1 (vav guanine nucleotide exchange factor 1)
- HCK (HCK proto-oncogene, Src family tyrosine kinase)
- AKT2 (AKT serine/threonine kinase 2)
- NCF1 (neutrophil cytosolic factor 1)
- RAC3 (Rac family small GTPase 3)
- ARF6 (ARF GTPase 6)
- ARAP3 (ArfGAP with RhoGAP domain, ankyrin repeat and PH domain 3)
- DOCK2 (dedicator of cytokinesis 2)
- PRKCD (protein kinase C delta)
- CYTH4 (cytohesin 4)
- PLD1 (phospholipase D1)
- PRKCB (protein kinase C beta)
- PRKCZ (protein kinase C zeta)
- KRAS (KRas proto-oncogene, GTPase)
- PRKCH (protein kinase C eta)
- RAC2 (Rac family small GTPase 2)
- PREX1 (phosphatidylinositol-3,4,5-trisphosphate dependent Rac exchange factor 1)
- BMX (BMX non-receptor tyrosine kinase)
- RAC1 (Rac family small GTPase 1)
- PTEN (phosphatase and tensin homolog)
- PDK1 (pyruvate dehydrogenase kinase 1)
- BTK (Bruton tyrosine kinase)
- NRAS (NRAS proto-oncogene, GTPase)
- PRKACB (protein kinase cAMP-activated catalytic subunit beta)
- PIK3CG (phosphatidylinositol-4,5-bisphosphate 3-kinase catalytic subunit gamma)
- PRKACA (protein kinase cAMP-activated catalytic subunit alpha)
- HRAS (HRas proto-oncogene, GTPase)
- INPP5D (inositol polyphosphate-5-phosphatase D)
- RHOA (ras homolog family member A)
- AKT1 (AKT serine/threonine kinase 1)
- PRKCG (protein kinase C gamma)
- PRKCA (protein kinase C alpha)
- PRKACG (protein kinase cAMP-activated catalytic subunit gamma)
- FPR1 (formyl peptide receptor 1)
- MYO1F (myosin IF)
- PRKCE (protein kinase C epsilon)
- C5AR1 (complement C5a receptor 1)
- AKT3 (AKT serine/threonine kinase 3)
- FGR (FGR proto-oncogene, Src family tyrosine kinase)
- DAPP1 (dual adaptor of phosphotyrosine and 3-phosphoinositides 1)
